SNAI2 (snail family transcriptional repressor 2)
Homo sapiens, TransmiR v3, literature

Activated microRNAs (3):
- hsa-mir-675: PMID 24703882
- hsa-mir-221: PMID 23939688
- hsa-mir-137: PMID 28610956

Repressed microRNAs (13):
- hsa-mir-1: PMID 22370643
- hsa-mir-1-1: GES-1, ChIP; PMID 34510400
- hsa-mir-101: PMID 25762643
- hsa-mir-141: PMID 23447531
- hsa-mir-145: PMID 25249558
- hsa-mir-200a: PMID 23447531, 22370643
- hsa-mir-200b: PMID 23447531, 22370643
- hsa-mir-200c: PMID 23447531, 22370643
- hsa-mir-203: PMID 23447531
- hsa-mir-204: UM-SCC1, ChIP; PMID 31938073
- hsa-mir-34a: PMID 26553365
- hsa-mir-429: PMID 23447531
- hsa-mir-4306: ligamentum flavum cells, ChIP, Luciferase reporter assay; PMID 36224570

microRNAs reported both ways (1):
- hsa-mir-222: HO 8910;HEK-293T, ChIP, Luciferase reporter assay; PMID 23939688, 32483426
